Organism: Homo sapiens
Source: CellMarker 2.0
Tissue: Brain
Condition: Pediatric ependymoma

Marker genes (3):
- CD3E (CD3 epsilon subunit of T-cell receptor complex): experiment (PMID 32663469)
- CD4 (CD4 molecule): experiment (PMID 32663469)
- CD8A (CD8 subunit alpha): experiment (PMID 32663469)

Cell type: T cell, Brain, Pediatric ependymoma
Cell Ontology: CL:0000084
Papers: Single-Cell RNA-Seq Reveals Cellular Hierarchies and Impaired Developmental Trajectories in Pediatric Ependymoma. Cancer cell 2020 (PMID 32663469)
